brittle cornea syndrome 2
Rattus norvegicus, Rat Genome Database disease ontology annotations

An Ehlers-Danlos syndrome that has material basis in homozygous mutation in the PRDM5 gene on chromosome 4q27.

Identifier: DOID:0080729
Synonyms: BCS2
Parent terms: is a autosomal recessive disease; is a scleral disease; is a Brittle Cornea Syndrome
Evidence codes: ISO sequence orthology

Genes annotated directly (1):
- Prdm5 (PR/SET domain 5): ISO from OMIM; ISO from ClinVar PMID:16199547
